Compounds and their targets, DGIdb
Organism: Homo sapiens
Each line gives the genes, then the name.

TTR (DTC) -> BENZYL CAFFEATE
TTR (DTC) -> ETHYL CAFFEATE
TTR (DTC) -> DIHYDROGUAIARETIC ACID
TTR (FDA, TTD) -> PATISIRAN
TTR (PharmGKB) -> EPLONTERSEN
TTR (PharmGKB) -> VUTRISIRAN
TTR (TTD) -> ALN-TTRsc
TTR (TdgClinicalTrial) -> ALN-TTR
TTR (inhibitor, modulator; ChEMBL, FDA, GuideToPharmacology, PharmGKB) -> TAFAMIDIS
TTR (inhibitor; ChEMBL, FDA, PharmGKB, TTD) -> INOTERSEN
TTR (modulator; ChEMBL) -> ACORAMIDIS
TTR (modulator; ChEMBL) -> TAFAMIDIS MEGLUMINE
TUB (TTD) -> Epothilon
TUB (TTD) -> CRYPTOPHYCIN 52
TUB (TTD) -> E-7974
TUB (TTD) -> SDZ-LAV-694
TUB (TTD) -> BMS-184476
TUB (TTD) -> BMS-188797
TUB (TTD) -> ABI-013
TUB (TTD); TUBB (TTD) -> LISAVANBULIN
TUBB (DTC) -> PHOMOPSIN A
TUBB (TTD) -> Lexibulin iv infusion
TUBB (TTD) -> ISO-FLUDELONE
TUBB (TTD) -> NSC-639829
TUBB (TTD) -> TUBULIN INHIBITOR ALB 109564 DIHYDROCHLORIDE
TUBB (TTD) -> Sphingosome Encapsulated Vinorelbine
TUBB (TTD) -> 1069C
TUBB (TTD) -> VASCULAR DISRUPTING AGENT BNC105
TUBB (TTD) -> VALECOBULIN
TUBB (TTD) -> BATABULIN
TUBB (TTD) -> ROSABULIN
TUBB (TTD) -> ZD-6126
TUBB (TTD) -> T-607
TUBB (TTD) -> SIMOTAXEL
TUBB (TTD) -> TASIDOTIN HYDROCHLORIDE
TUBB (TTD) -> DAVLB-HYDRAZIDE
TUBB (TdgClinicalTrial) -> ANHYDROVINBLASTIN
TUBB (TdgClinicalTrial) -> ALB109564(A)
TUBB1 (TTD); BCL2 (TTD) -> AI-850
TUBB1 (TTD); BCL2 (TTD) -> PI-88/Taxotere
